Life stage: 322 min post first-cleavage Ce
Species: Caenorhabditis elegans
Database: WormBase development annotations
Description: The time period encompassing the 322nd minute post first cleavage at 20 Centigrade with respect to Sulston's lineage tree.
Identifier: WBls:0000433
Parent terms: is a occurrent; is a C. elegans life stage occurring during enclosing embryo; part of enclosing embryo Ce

Genes expressed at this stage: WBPaper00040986 (70):
dsl-1, pbrm-1, vab-7, elt-6, nfyb-1, nhr-68, F16B12.6, myrf-2, tps-2, die-1, zip-8, mir-57, swsn-7, mnm-2, ama-1, ceh-41, tlp-1, dpy-31, unc-130, T22C8.3, cdc-5L, pha-4, nhr-171, egl-5, ges-1,
egl-27, lin-26, sdz-28, R144.3, ttx-3, attf-4, alr-1, ceh-21, nhr-25, sma-9, elt-1, ceh-32, dhhc-10, fkh-4, moe-3, tbx-11, cnd-1, mab-5, pgp-3, eef-1A.1, madf-10, nhr-23, saeg-2, ceh-16, nhr-49,
ceh-43, C25D7.10, rbm-26, gadr-1, glp-1, nhr-69, rad-54.L2, sup-37, eor-1, C50F7.5, lin-11, ceh-6, cep-1, lin-32, tbx-8, pal-1, lin-39, F21D5.9, tbx-9, lsy-27
